# ZNF584 (zinc finger protein 584)

Organism: Homo sapiens
Source: ChEA3 tissue library, prostate
Content: genes co-expressed with the factor in samples of this tissue

Co-expressed genes (300):
RPUSD2, SLC35E4, SLC25A19, SPC24, CLPB, ATP23, MRPS16, ZNF324B, JMJD4, METTL2A, TACO1, TYSND1, RNASEH2A, EFTUD2, POLR1B, SUPV3L1, POLR2D, MANEAL, PGAM5, NF2, NABP2, ZNF695, METTL13, LRRC8E, EXOSC2,
RFC5, ZNF530, NANP, ADCK1, MRTO4, DVL1, DBF4B, B3GALT6, DNA2, CENPL, MRPS17, SLC22A11, ATAD3A, GTPBP3, TBC1D31, ORC1, BIRC5, CPTP, GEMIN2, CDC25A, HAUS8, ATAD3B, PRELID3A, DFFA, LRRC47,
CDCA8, RASGRF1, ZNF485, SLC2A6, AGBL4, PPAN, DNAJC11, KLHL35, NME1, ISCA2, ELP4, PTDSS1, TBCCD1, H2BC15, DSTNP2, HSPB9, SNRNP40, CWF19L1, CTC-543D15.1, PHB1, GINS1, MRPL11, POC1A, RITA1, MTHFD1,
CENPI, PPIF, KIF2C, COA7, C1orf167, MRPS7, MOCS3, ABHD6, TTI2, CFAP20DC, UBIAD1, MIX23, TYRO3, CINP, ZNF669, TMEM201, CHRNA5, TIMM29, NGEF, NDC1, RAD54L, UCK2, POLR3A, STIL, RIPPLY3,
EXOSC4, CFAP418, COMTD1, DDIAS, RP11-82H13.2, TONSL, GINS3, SCFD2, DTYMK, FEM1A, KNSTRN, MRPS12, PUSL1, RBMX2P3, AURKAIP1, CEP76, MRM2, HASPIN, ERCC6L, POLR3K, CRIPTO3, RPUSD3, DHX35, B4GALT2, URB2,
TRUB2, VRK1, RFC2, FANCB, C12orf43, APBA2, MECR, CHCHD4, POP4, VPS33B, DPF1, AC019109.1, SLX9, KDM4D, PSPH, RTBDN, FAM216A, MMACHC, ISLR2, CDKN3, AIRIM, RAET1E, NOC2L, CNOT9, TROAP,
CENPBD2P, MRPL30, GRWD1, MISO1, RP11-486A14.1, LRRC37A5P, SLC39A3, RPS26P31, ZNF786, MRPL21, P3H4, STEEP1, QRSL1, CCNF, ORAI1, C19orf25, RP11-624J6.2, RP11-310N16.1, KIF18B, KHDC1, RP11-430L17.1, PYCR3, FANCD2, HJURP, TTC9B,
AC005281.1, NENFP1, RRP1, BPNT1, ISOC2, DDX50P1, RP11-422P24.9, RP13-15M17.1, PSORS1C1, NOL9, RP11-1021N1.1, FAAP20, STARD6, BRI3P1, LSM4, GAPDHP27, WDR3, DNMT1, DRD4, TSEN54, USP9YP4, RP11-157D18.2, C13orf42, ESCO2, NLE1,
ZKSCAN5, FAM86C1P, CDCA3, ICAM3, BRIP1, NPM3, H1-3, NUDC, SEMA4F, PHKA1P1, NT5C1A, RP4-533D7.3, RP11-404P21.8, ISG20L2, PLA2G12AP1, C8orf74, SNHG33, ZNF416, TOMM40L, UQCC3, HSPE1P10, RP4-603I14.3, GNPNAT1, HMGB3P10, RP4-714D9.4,
ESPNP, RP5-882O7.4, NAIF1, TPI1P1, AL357140.1, EEF2KMT, RP11-26H16.1, CCNB1IP1P1, ADGRF5P1, NTMT1, RP11-386I14.2, POLR2F, KBTBD6, DCLRE1B, RPL7P7, TDP1, TIMM21, PNO1, NDC80, CENPO, LIN9, DPH2, MTG2, VPS33A, TXLNA,
WRAP53, ASAH2B, FANCA, UNGP1, NCAPH, RP11-305E17.4, UBL4A, ARL5AP3, RP4-758J24.4, PSAT1P3, RP11-91A18.1, MRPL10, RP13-279N23.2, RPS6P20, FSD1, CDC20, PDCD11, MVB12A, MCM2, MTND2P29, ICMT, RPUSD1, RP11-456J20.1, AUNIP, BUB1B,
CHAF1B, MRPL37, MAPDA, LRRC3, POFUT1, COG8, ASF1B, RPL23AP19, RRP9, ZBTB3, UBE2S, ADO, SLIRP, SAMD7, H2BC12L, RP11-429P3.2, RP4-609E1.2, CSTF1, DNAJC9, PSMC3, WDR12, GAPDHP74, GLB1L, SAC3D1, SCB-64M4.1
